Set: vascular cord development
Species: Danio rerio
Database: FishEnrichr library Phenotype GeneRIF Predicted zscore
Set type: genes predicted for the term from their co-expression with genes already linked to it

Genes (104):
acvrl1, add3a, adgra2, ahr2, aqp1a.1, aqp8a.1, bmp10, cav1, ccdc80, cdh5, cmlc1, cnn2, creb3l2, crip2, cxcl18b, cyp1c1, dhh, dll4, dpt, dusp6, ednraa, egfl7, egfra, egr1, ehd1b,
epas1b, erg, esama, etsrp, flt4, fosab, fosl2, foxc1b, gadd45ba, gas6, gata5, ghrl, gna12a, gpib, heg1, hspa12b, hspb11, hspb7, ifitm1, igf2b, il6st, jam3b, jdp2b, kank2, kcnh6a,
kdr, kdrl, klf6a, lrrc39, ltbp3, lyn, macf1a, mef2ca, mmp14a, mmp14b, mmp2, msna, msrb3, mvp, mylk3, myo18ab, myo1cb, myo1ea, nkx2-5, notch1b, nppa, nppb, pdx1, pgk1, piezo1,
popdc2, ppp2r3a, rhoua, rnf207b, rock2a, sdc4, sele, serpine1, socs3a, sox18, sox7, spry4, stab2, tbx18, tbx20, tcf21, tek, tgfb2, tgfb3, tie1, timp2a, tmem88a, tnfrsf1a, tnnt2a, trpv4,
twist1a, urp1, vegfd, zbtb4
